Transcription factor: RORA (RAR related orphan receptor A)
Species: Homo sapiens
Database: ChEA3 tissue library, breast
Content: genes co-expressed with the factor in samples of this tissue

Co-expressed genes (300):
RP11-77K12.7, TENT5C, RP11-950K24.2, LINC00933, NDUFB4P11, CTD-2083E4.5, RP11-296L22.7, JAML, IL23R, TSPYL2, SLC12A6, FBXO42, CTC-559E9.9, UBE2Q2P1, RFTN1P1, RBPMS2P1, GDAP1L1, CYP3A43, IL2RA, ZNF805, RP11-290L1.4, ZCCHC2, POLR3KP1, OR9H1, RPS19P3,
PLCXD2, PROX2, RP11-812I20.2, AC019084.7, TRA2A, CCR6, AC011742.3, C1orf141, UBXN7, ZNF540, UBQLN4P2, DPRXP1, RPL29P25, OR7E33P, RP1-228P16.1, TIMM8BP1, AOAH, RP11-214J9.1, ENPP7P8, TIPE1, RP11-705C15.2, RP11-288H12.3, IFNA1, RP11-802O23.4, AC098828.3,
PABPC1P3, GAPDHP28, PPM1M, SLC9B1, TMPRSS7, ZNF878, RP3-453I5.2, PITPNA, RP11-144G6.13, STARD8, ZNF273, GNLY, PDE4C, TEX11, FAM89A, RP11-79M21.3, AC004158.1, RP11-201O14.1, BTN3A1, RSU1P2, LRRC10, GABRB2, FAM227A, PLA2G7, CTD-2290C23.1,
CSRNP1, B9D2, AC019129.1, RP4-612C19.1, CTD-2017C7.3, RP11-365F18.6, THEMIS, ZC3H12D, RP3-391O22.3, AL358852.1, FYN, HMBOX1, CTD-2542C24.2, RP11-166B14.1, GAPDHP75, ABCG5, AC092651.1, NRBF2P5, SHCBP1L, ZNF143, REC8, KBTBD12, UBE2Q2P16, IMPG2, GJA6P,
RP4-635A23.4, TMPRSS12, RP11-550A9.1, IL15RA, CST9LP1, RP11-319C21.1, AC093698.1, RP11-32B5.5, GRAMD4P5, TSC22D2, AHCYP3, RBM22P13, RP11-136I14.3, AGRP, DTHD1, RP11-90O23.1, USP47, RP11-241K18.2, PDZD9, PABPC3, RPL21P116, CDY1, RP11-810O3.2, AC110299.5, SERPINE3,
AC012314.19, RPL12P34, SNRPCP1, FCRL3, IGHV1-14, EEPD1, RP11-475E11.2, MRPL49P1, RP1-153P14.3, SLC8B1, RP11-402G3.5, ZNF33CP, PRORSD1P, RP11-346E8.1, RP11-51L5.5, AC013470.6, RP1-37E16.12, BATF, HMGB1P20, RP11-713H12.1, MRLN, RP11-192M23.1, RP5-1061H20.3, RP6-43L17.1, CAV2,
TSACC, UNC13C, GIMD1, RPS28P7, TNKS2, FNDC7, RP11-144L1.8, GRID1, KRTAP24-1, HSPE1P10, CTB-167G5.6, TAF1L, NSUN3, RP5-1056L3.3, RP11-395C3.1, CH17-60O17.7, XKR6, PABPC1P4, GAPDHP23, WASHC2FP, RP1L1, PLEKHM3, CTD-2552B11.3, RP11-16L9.1, COX7A2P2,
CD8A, ZKSCAN5, OR4E1, TBX6, ZNF649, AC007679.1, DYDC1, HMGN1P10, SHISAL2B, HSP90AA2P, GUSBP5, AC016772.4, RP11-256K7.1, KRT42P, GNL3, ZNF652P1, CYP4F25P, CLNK, AC125232.1, DDX43P2, AK4P4, POC1B, TIGIT, ZNF550, PRND,
RPS2P24, RP11-383F6.1, RP11-7F17.1, RPL3P10, TFAMP2, DNAJB7, AC007256.5, CLECL1, RPL3P3, DRC5, CFAP54, AC007238.1, RPS3AP12, GAPDHP21, RASGRP3, ICAM3, AC016831.3, RPL7AP11, SPAAR, AC004938.5, CYTH1, RP11-328C8.2, ARID5B, FLT3LG, RP11-346C16.4,
RPL21P13, DUXAP7, RPL9P3, MGAT4EP, DYNLT4, TRIM60P16, AL031664.1, ZNF341, TNFRSF1B, PABPC1P2, MRPS31P5, PLXDC1, VPS28, SYTL3, RPL31P28, RPL7AP26, PLK3, RPL34P34, RP11-159F24.2, DNAJC5B, AC073264.10, SEPTIN7P6, ZNF782, TRBV19, TRAV29DV5,
OTUD6A, PABPC1P5, RCL1, CPO, CD3E, KLRK1, AMPD3, POU3F1, PBX4, RP11-326C3.16, RPL3P8, EEF1B2P1, RPL23AP19, SRL, SEPTIN7P7, RP4-612B18.1, ADAM3A, DNAJB9, RPS2P44, CCDC27, RP11-95M15.2, CD96, CYSLTR1, PABPC1P7, PTPRC,
ZNF680P1, LYN, MRGPRX1, UCP3, RP11-771F20.1, TSSK3, AC006499.2, RPL7AP58, LHX8, HINFP, SLC36A3, CTRC, IFNG, RP11-120J4.1, DBF4B, RP11-506B6.7, MFSD8, RP4-575N6.2, TBCK, SRSF12, BCRP2, KRT17P5, DEF8, RP11-466F5.6, WBP2NL
